Phenylthiourea
Homo sapiens, DSigDB

Evidence: text mining of abstracts

Genes named with it (2):
- F9 (coagulation factor IX): PMID 22130969, 23322450, 21338274, 20551074, 22955840, 22503356
- TYR (tyrosinase): PMID 21534859, 20462518, 20970518, 23057411, 23553628, 21945595
